# Ectromelia virus ERPV serine/threonine kinase

Organism: Homo sapiens
Source: Enrichr library Virus-Host PPI P-HIPSTer 2020
Set type: human proteins that interact, or are predicted to interact, with a virus or viral protein
Resource: http://phipster.org/

Genes (482):
RIPK1, ATP1B1, CSK, CCNP, ULK2, CD8A, PSMD4, PAICS, NFKB2, EPHB2, DIPK1A, STK40, CSNK2A2, ANKRD31, CAMK1, CDK9, CDK5R2, MAP4K2, ROS1, CCND3, GSK3B, PRKAR2B, MAST4, ARHGAP32, TARS1,
SBK1, PIK3R1, SUMO2, POTEA, PRKAA2, MKNK2, CDK11A, ACVRL1, SRPK2, FANK1, STYK1, MAPK6, CDKL5, TTBK1, HSPA5, PLK3, PABPC1, MAP2K2, FN1, ANKRD20A5P, DAPK1, LRRK1, NEK9, PRKCZ, CDKN2A,
STX3, CTTNBP2, NEK5, SRMS, BLK, CSNK1A1L, MAP3K19, TAOK1, ARRB2, ASB18, MAP3K10, JAK3, ANKRD20A2P, PSKH2, PDPK1, PIM2, MAST1, STK32B, CDKN2C, CCND2, RAF1, SNX32, EIF2AK2, ERBB3, ILK,
CDK5R1, CSF1R, ANK1, MAP3K4, RBL1, MAPK3, PLK2, GRK5, MAP3K8, ANKRD34B, MAPK12, CDK2, PRKY, ANKRD36, CCNG1, GRK7, MAP2K7, PLS3, ASB12, CDKN2B, CCNA2, HNRNPA2B1, NEK8, SIK3, MARK2,
ANKK1, CCNT1, SH2B2, RPL27A, MAP4K1, MAP3K2, VCAM1, PTK2B, ANKRD55, PRKAA1, COPB1, MAPK11, PRKAR2A, NUDT12, ANKRD66, PRKAR1B, ANKDD1B, SRC, LILRB1, ASAP1, GRK1, CSNK1G1, ADRB2, MSN, EP300,
PDE4D, SQSTM1, AXL, STK25, ANKRD65, EPHA8, TTN, FGFR3, PFAS, GRK6, MAP3K1, MARK4, CUL1, PSKH1, PRKCA, HSP90AB1, IBTK, CUL3, HSP90AA1, EPHA7, CSNK1G2, STAT1, TSSK2, STK24, PRKX,
PKN1, NUAK2, UBD, CDK20, FGFR1, INSR, IRS2, CSNK1E, FGFR2, CHUK, MEF2A, PDGFRA, NEK10, MUSK, USP39, LTK, PRKCE, BAG3, MINK1, PDGFRB, PPP1R13B, APP, TEX14, ASB15, CTNNB1,
RBL2, AURKA, DIPK2B, BCCIP, EPHA4, AP2A1, EZR, EPHA1, JAK2, NPM1, ANKRD28, PIM1, PRKCQ, CCNE1, ANKRD9, RPS6KL1, BRAF, MAPK1, BCR, ERN2, NUAK1, BRSK1, ANKRD20A8P, TANC2, PRKD2,
TP53RK, MAPK8IP3, NDUFA9, ANKDD1A, SUB1, RIPK3, DCLK1, CCNB2, LMTK2, STAT3, PRKACA, OXSR1, IRS4, PTK2, PAK1, PNCK, PRKCH, PTPN1, JAK1, NTRK1, SRPK1, STK26, CDKL2, CALM1, DAAM1,
EPHA3, EPHB1, PKN3, OBSCN, EPHB4, ABL2, NEK6, ANKRD49, TAP2, CDK11B, CDK8, Q5T2P9, LATS1, TYK2, VARS1, YWHAQ, NLK, MAP3K5, BRCA1, TESK2, PBK, ANKRD36B, ANKRD16, PAK4, PKM,
MAPK14, PRKAB1, FER, PLA2G6, ITGA4, NFKB1, MAP3K11, INSRR, AURKC, MAP2K3, HIPK1, MAPKAPK2, EHMT2, SFN, ASB11, CLK3, CCND1, PRKAB2, GAK, NOTCH1, LRRK2, YWHAG, HNRNPA1, CCNG2, CCNYL3,
STK36, CDKL1, LILRB2, EPS15, FLT1, MAST2, H2AX, DCLK2, FES, EIF4A3, CAB39, CTDP1, FYN, YWHAH, CAMK2G, PASK, YWHAB, ANKRD33B, CAMTA2, YWHAZ, RPS6KA4, BARD1, GRK2, IGF1R, CHEK1,
ARHGEF4, ASB2, SBK3, CCNQ, MAPK8IP1, STK32A, PRKCD, CDK7, TRIO, CSNK1G3, MMS19, NEK3, FGR, IRAK4, TRIM28, ABL1, CDK4, PRKCB, LATS2, ATM, TRIB3, PLK1, PDPK2P, ELAVL1, ANKS1A,
SIRT1, TGFBR1, COBL, CSNK2A3, CDK1, RPS6KA2, CCNI, DYRK1A, MARK3, NFATC4, RB1, CAB39L, SIK2, RPS6KB1, BMX, TEC, MAK, ANKRD20A3P, NEK4, FASLG, SGK2, HGS, PPP1R12A, CAMKK1, ACVR2A,
VCP, HLA-DMA, CAMKK2, YWHAE, LIMK1, TNK2, PXN, MAP3K3, SH2D2A, TP53, PKDCC, ACVR1, MAP3K14, ANKAR, HSPA8, GIT2, CCNC, STK11, ALK, DIAPH1, CDC7, CCNA1, CCNI2, MYC, CCNYL2,
HACE1, BMPR2, MAP2K4, COQ8A, DDR2, ASB14, EPHA10, MAPKAPK5, DYNLL1, TBP, ULK4, ANKRD61, GRAPL, PAK2, IRS1, MYLK3, DYRK1B, PRKD1, STK4, DAPK3, ITK, ANKRD63, RET, TSSK6, ANKRD29,
RPS6KA3, CSNK2A1, A8MQB9, UIMC1, BTK, CAMK2A, RYK, MAPK15, RAD23B, EPN1, STK31, MASTL, CAMK2B, SHANK3, HNRNPM, EPHA2, UBC, HDAC1, CDK5, STK3, RIPK2, GSK3A, EVL, FGFR4, PSMD1,
ULK1, TP53BP2, HSPA4, CCNQP1, MYH9, IRAK3, MAPKAPK3, TAOK2, GRB2, NOTCH2, ATXN3, MAP3K7, CDKL4, CSNK1A1, IKBKE, FRK, PRKCG, CSNK1D, SUMO1, EPHA5, GAB2, PAK6, RPS6KA1, STKLD1, CAMK1D,
ESR1, ANKS1B, MACF1, ESPNL, IRAK1, GRK4, PHKG2, EGFR, DAPK2, ANKRD34A, ASB7, AKT1, CCNB1, ARAF, NFKBID, PIM3, GRIN1, TNIK, B2M, DDX3X, LCK, EPHB3, PTK6, ANKS3, KIDINS220,
PRKCI, A8MYG8, TNK1, PRKACB, VRK2, SSH2, LYN
